MYO5C (Homo sapiens): relations recorded in curated interaction databases

MYO5C interacts with ABCG2 (IntAct/BioGRID) [PMID 26496610]; ACBD5 (IntAct/BioGRID) [PMID 26496610, 34079125]; ACRBP (BioGRID) [PMID 33961781]; ACTB (IntAct/BioGRID) [PMID 26496610]; ACTG1 (IntAct/BioGRID) [PMID 26496610]; ACTL8 (IntAct/BioGRID) [PMID 26496610]; ACTN4 (IntAct/BioGRID) [PMID 26496610]; ACTR2 (IntAct/BioGRID) [PMID 26496610]; ACTR3 (IntAct/BioGRID) [PMID 26496610]; AFAP1 (IntAct/BioGRID) [PMID 26496610]; ANAPC2 (BioGRID) [PMID 34079125]; ANLN (IntAct/BioGRID) [PMID 26496610, 31586073, 33961781]; ANO7 (BioGRID) [PMID 32176628]; AP2A1 (IntAct/BioGRID) [PMID 26496610]; AR (BioGRID) [PMID 32814769]; ARHGAP11A (IntAct/BioGRID) [PMID 26496610]; ARHGAP21 (IntAct/BioGRID) [PMID 26496610]; ARPC1B (IntAct/BioGRID) [PMID 26496610]; ARPC2 (IntAct/BioGRID) [PMID 26496610]; ARPC3 (IntAct/BioGRID) [PMID 26496610]; ARPC5 (IntAct/BioGRID) [PMID 26496610]; ARPC5L (IntAct/BioGRID) [PMID 26496610]; AVIL (IntAct/BioGRID) [PMID 28514442, 33961781]; BRWD1 (IntAct/BioGRID) [PMID 26496610]; CALCOCO2 (BioGRID) [PMID 30309841].
MYO5C interacts with CALD1 (BioGRID) [PMID 35271311]; CALM1 (BioGRID) [PMID 35271311]; CALM2 (BioGRID) [PMID 35271311]; CALM3 (BioGRID) [PMID 35271311]; CAPZA1 (IntAct/BioGRID) [PMID 26344197, 26496610]; CAPZA2 (IntAct/BioGRID) [PMID 26344197, 26496610]; CAPZB (IntAct/BioGRID) [PMID 26496610, 35271311]; CCDC8 (BioGRID) [PMID 24711643]; CCNF (BioGRID) [PMID 36114006]; CD109 (IntAct/BioGRID) [PMID 26496610]; CDC16 (IntAct/BioGRID) [PMID 28514442, 33961781]; CDH5 (IntAct/BioGRID) [PMID 28514442, 33961781]; CEP162 (IntAct/BioGRID) [PMID 26496610]; CFTR (IntAct) [PMID 29924966]; CGN (IntAct/BioGRID) [PMID 26496610]; CHCHD3 (IntAct/BioGRID) [PMID 30021884]; CLIC1 (IntAct/BioGRID) [PMID 26496610]; CLIC5 (BioGRID) [PMID 33961781]; CLTB (IntAct/BioGRID) [PMID 26496610]; CORO1B (IntAct/BioGRID) [PMID 26496610]; CREB3 (IntAct/BioGRID) [PMID 26186194, 28514442]; CRYAA (BioGRID) [PMID 24453475]; CRYL1 (IntAct/BioGRID) [PMID 28514442]; CTTN (IntAct/BioGRID) [PMID 26496610]; CXCL6 (BioGRID) [PMID 33961781].
MYO5C interacts with DAPK3 (IntAct/BioGRID) [PMID 26496610]; DBN1 (IntAct/BioGRID) [PMID 26496610]; DCAF6 (BioGRID) [PMID 33961781]; DCTN2 (BioGRID) [PMID 34079125]; DKK3 (IntAct/BioGRID) [PMID 28514442, 33961781]; DMAC2L (IntAct/BioGRID) [PMID 26496610]; DPM2 (BioGRID) [PMID 33961781]; DQX1 (IntAct/BioGRID) [PMID 28514442, 33961781]; DSG2 (IntAct/BioGRID) [PMID 26496610]; DTNBP1 (IntAct/BioGRID) [PMID 26186194, 28514442, 33961781]; ECT2 (BioGRID) [PMID 31586073]; EIF2B5 (BioGRID) [PMID 33961781]; ELAVL1 (BioGRID) [PMID 19322201]; ERLEC1 (BioGRID) [PMID 33961781]; EZR (BioGRID) [PMID 34079125]; FLII (IntAct/BioGRID) [PMID 26496610]; FLNA (IntAct/BioGRID) [PMID 26496610]; FOS (IntAct/BioGRID) [PMID 35140242]; FTL (BioGRID) [PMID 33961781]; GABRA1 (BioGRID) [PMID 36030824]; GAGE5 (BioGRID) [PMID 33961781]; GMNN (IntAct/BioGRID) [PMID 28514442, 33961781]; HECTD1 (BioGRID) [PMID 33961781]; HMGN2 (IntAct/BioGRID) [PMID 30021884]; HSPA2 (BioGRID) [PMID 33961781].
MYO5C interacts with HSPA8 (BioGRID) [PMID 33961781]; IKBKG (BioGRID) [PMID 21988832]; IMPDH2 (BioGRID) [PMID 34079125]; INF2 (IntAct/BioGRID) [PMID 26496610]; IQGAP1 (IntAct/BioGRID) [PMID 26496610]; ISG15 (BioGRID) [PMID 33024031]; JADE2 (IntAct/BioGRID) [PMID 26186194, 28514442, 33961781]; KIF14 (BioGRID) [PMID 31586073]; KIF23 (BioGRID) [PMID 31586073]; KPNA5 (IntAct) [PMID 22810585]; KRT18 (BioGRID) [PMID 34079125]; KRT19 (BioGRID) [PMID 34079125]; KRT2 (BioGRID) [PMID 33961781]; KRT38 (BioGRID) [PMID 33961781]; KRT40 (BioGRID) [PMID 33961781]; LIMA1 (IntAct/BioGRID) [PMID 26496610]; LRRC31 (BioGRID) [PMID 33005030]; LRRFIP2 (IntAct/BioGRID) [PMID 26496610]; LSS (IntAct/BioGRID) [PMID 26496610]; LURAP1 (BioGRID) [PMID 33961781]; LUZP1 (IntAct/BioGRID) [PMID 26496610]; MAPT (IntAct) [PMID 35063084]; MISP (IntAct/BioGRID) [PMID 26496610]; MOAP1 (IntAct/BioGRID) [PMID 28514442, 33961781]; MPZL1 (IntAct/BioGRID) [PMID 26496610].
MYO5C interacts with MYC (IntAct/BioGRID) [PMID 17314511]; MYH9 (IntAct/BioGRID) [PMID 26496610]; MYO18A (IntAct/BioGRID) [PMID 26496610]; MYO19 (IntAct/BioGRID) [PMID 26496610]; MYO1B (IntAct/BioGRID) [PMID 26496610]; MYO1E (IntAct/BioGRID) [PMID 26496610]; MYO5A (IntAct/BioGRID) [PMID 26496610]; MYO6 (IntAct/BioGRID) [PMID 26496610]; N4BP3 (IntAct/BioGRID) [PMID 26496610]; NAP1L2 (BioGRID) [PMID 33961781]; NDC80 (BioGRID) [PMID 34079125]; NEXN (IntAct/BioGRID) [PMID 26496610]; NONO (IntAct/BioGRID) [PMID 30021884]; ODAD1 (BioGRID) [PMID 33961781]; P4HA2 (IntAct/BioGRID) [PMID 28514442]; PALM2AKAP2 (IntAct/BioGRID) [PMID 26496610]; PAN2 (BioGRID) [PMID 23398456]; PDLIM7 (IntAct/BioGRID) [PMID 26496610]; PEX14 (BioGRID) [PMID 34079125]; PEX19 (IntAct/BioGRID) [PMID 26186194, 28514442, 33961781]; PFN1 (BioGRID) [PMID 34079125]; PGK1 (IntAct/BioGRID) [PMID 26496610]; PIPSL (BioGRID) [PMID 33961781]; PLEKHA4 (BioGRID) [PMID 31091453]; PNMA2 (BioGRID) [PMID 33961781].
MYO5C interacts with POC1A (IntAct/BioGRID) [PMID 26496610]; POT1 (BioGRID) [PMID 21988832]; PPP1CA (IntAct/BioGRID) [PMID 26496610]; PPP1CB (IntAct/BioGRID) [PMID 26496610]; PPP1CC (BioGRID) [PMID 30344098]; PPP1R12A (IntAct/BioGRID) [PMID 26496610]; PPP6R2 (IntAct/BioGRID) [PMID 28514442, 33961781]; PRKD1 (IntAct/BioGRID) [PMID 31980649]; PTP4A3 (BioGRID) [PMID 33961781]; RAB11A (BioGRID) [PMID 34079125]; RAB3B (BioGRID) [PMID 34079125]; RAB8A (BioGRID) [PMID 17507647]; RAI14 (IntAct/BioGRID) [PMID 26496610]; RBX1 (BioGRID) [PMID 33961781]; RIGI (BioGRID) [PMID 32513696]; RNF144A (BioGRID) [PMID 29212245]; SAAL1 (BioGRID) [PMID 33961781]; SCP2 (IntAct/BioGRID) [PMID 26186194, 28514442]; SEPTIN10 (BioGRID) [PMID 34079125]; SH3BGRL (IntAct/BioGRID) [PMID 31980649, 33961781]; SIN3B (IntAct/BioGRID) [PMID 26496610]; SLITRK2 (BioGRID) [PMID 33961781]; SPDEF (IntAct/BioGRID) [PMID 26186194, 28514442, 33961781]; SPECC1 (IntAct/BioGRID) [PMID 26496610]; SPECC1L (IntAct/BioGRID) [PMID 26496610].
MYO5C interacts with SPTAN1 (IntAct/BioGRID) [PMID 26496610]; SPTBN1 (IntAct/BioGRID) [PMID 26496610]; SVIL (IntAct/BioGRID) [PMID 26496610]; SYNPO (IntAct/BioGRID) [PMID 26496610]; TMEM161A (IntAct/BioGRID) [PMID 26496610]; TMOD1 (IntAct/BioGRID) [PMID 26186194, 26496610, 28514442, 33961781]; TMOD3 (IntAct/BioGRID) [PMID 26496610, 28514442, 33961781]; TMOD4 (IntAct/BioGRID) [PMID 28514442, 33961781]; TP53 (BioGRID) [PMID 32807901]; TPM2 (IntAct/BioGRID) [PMID 26496610]; TPM3 (IntAct/BioGRID) [PMID 26496610]; TPRN (IntAct/BioGRID) [PMID 26496610]; TRIM25 (BioGRID) [PMID 29117863]; TRIM37 (BioGRID) [PMID 33194618]; TRIM52 (BioGRID) [PMID 33961781]; TUBA3C (BioGRID) [PMID 33961781]; TUFM (IntAct/BioGRID) [PMID 30021884]; TULP2 (IntAct/BioGRID) [PMID 28514442, 33961781]; WHAMMP3 (BioGRID) [PMID 33961781].